Disease: endometrial stromal sarcoma
Species: Rattus norvegicus
Database: Alliance of Genome Resources disease annotations
Description: An endometrial stromal tumor that has material basis in connective tissue.
Identifier: DOID:4226
Synonyms: endometrial stromal sarcoma, high grade; endometrial stromal sarcomas; ESS; undifferentiated endometrial sarcoma
Parent terms: is a endometrial stromal tumor; is a Complex and Mixed Neoplasms
Evidence codes: IEA electronic annotation

Associated genes (1):
- Kit (KIT proto-oncogene receptor tyrosine kinase): marker via orthology, IEA based on KIT (Hsa)
